# PD232254

Organism: Homo sapiens
Source: Probes & Drugs

Targets (10):
- ALDH1A1 (aldehyde dehydrogenase 1 family member A1): biochemical pActivity 4.9
- FBXO3 (F-box protein 3): biochemical pActivity 4.65
- FFP: biochemical pActivity 5.5
- HPGD (15-hydroxyprostaglandin dehydrogenase): biochemical pActivity 4.55
- KDM4E (lysine demethylase 4E): biochemical pActivity 4.4
- LMNA (lamin A/C): biochemical pActivity 4.9
- MAPT (microtubule associated protein tau): biochemical pActivity 4.65
- PKM (pyruvate kinase M1/2): biochemical pActivity 5.8
- RORC (RAR related orphan receptor C): biochemical pActivity 4.65
- TGR: biochemical pActivity 4.3
